IPC298_SKIN
Homo sapiens, Harmonizome dataset CCLE Cell Line Proteomics

Cutaneous Melanoma cell line (Cancer Cell Line Encyclopedia)

Link: https://depmap.org/portal/cell_line/IPC298_SKIN
Set type: cell line
Association: gene-cell line associations by differential expression of genes across cell lines
Measurement: protein expression by mass spectrometry

Genes (309):
NDUFB1, RAB25, MKLN1, CERS5, KIF18B, ST6GAL1, PARD3B, SMC1B, SMPD1, FRMPD3, CISD3, LIMK1, CDK3, CCDC186, HELLS, ADAT2, CIAO3, ANO1, USP1, PPIL3, MTFR1L, PDE4D, STEEP1, DNM1L, SH3BGRL2,
FKBP8, CEBPD, SLC25A46, EIF2B4, BMP1, CAMSAP3, SPTBN1, BCORL1, FCHSD1, PARD6B, BICRAL, EEF1AKMT2, SPTY2D1, LYAR, OPA1, PCLAF, APOC3, TTC7B, UQCC6, HMGCR, RPS15A, SNCG, FARS2, NUCB1, C18orf32,
PLTP, ORMDL2, ANKFY1, XPO1, DHX35, TOMM70, KCNN4, MPC1, COLGALT1, FNDC3B, SNX6, RCOR3, NOMO2, UVSSA, ARRB2, DDRGK1, SRGAP1, CENPM, CEND1, POGLUT2, WDR6, WDR5, GYG1, SMARCA5, MAP3K1,
SLC5A3, FAM110A, EIF2S1, ERH, ACTR10, MAT2A, DHRS13, CTBS, BRI3, EPM2AIP1, SLC38A2, NDUFB7, TLN2, C3orf38, TP53I11, HSPA12A, ACOT8, HNRNPA1, ECHS1, SEPTIN9, TBC1D10A, HBS1L, NCOA2, UGT1A10, FKBP4,
ARHGEF18, PCNP, IFT22, SLC25A3, MAGEA10, NCOA5, MAGT1, RTN4, TSPAN31, PDZD11, BIRC5, HPCAL4, CD82, PLEKHM2, LCP2, MAP7D2, NPC1L1, TLR9, DOLK, NPC1, TOMM40, ACAA1, ANAPC5, SLC44A2, MAP7,
ADPRS, NAMPT, KLHL22, WDR19, PLXNB2, EML5, AK2, NUMB, MUC13, FCRLA, PRKCZ, ARHGAP32, SCRIB, AP1G1, SGSM3, SLC7A1, SPIRE1, MXRA8, SLC66A2, CLINT1, IFT52, CNOT4, TANGO2, TRAM2, ETS1,
ATAD5, SSR4, ARRDC1, SLC44A1, JADE2, RNF121, RRP8, STX2, CA2, NCBP3, NSF, EEF1A1, DPYSL4, ANXA7, CLDN4, NEGR1, GLCE, PLCH1, NEO1, ARHGAP26, ANKRD28, POMGNT2, MMAB, PLIN4, TLK2,
SDE2, SDHA, LDAF1, ANKRD49, WIPI2, AMOTL2, ANP32B, RNLS, SCAF11, HACD2, DGKE, PUS7L, CD99L2, HP1BP3, NUP107, FOXK1, AGMAT, PRKAR2A, PMPCB, FOXRED1, MAPK9, NFATC3, KRT82, STX18, CAPRIN1,
CHCHD6, KIF5C, ZCRB1, MAX, ANXA1, CHPF, ARPC1A, TCF7L2, EXOSC10, SEPTIN2, LAGE3, CCDC85B, STAG2, CHD9, RPL26, PLOD3, RBM12, EHMT2, CHMP1A, POLR3B, MAN2B1, VAPA, TRPC1, SRD5A3, VPS37C,
SRGAP3, RAB1A, FLVCR1, DNPEP, ATP6V1C1, ATXN2L, TRUB2, INPPL1, SLC25A10, LZTFL1, ZBTB7B, ZNF428, SLIT2, DNAJC14, DNM1, MX2, TPD52L1, GFER, JAK3, RBM4, RPL17, AXL, PON2, FAR1, ALPL,
ACSL1, PGD, RTKN, GNAO1, PDHA1, SLC39A7, ESPL1, MRPL53, CEP63, WASHC2C, VPS26B, COQ3, P3H1, ABCF3, TUBA4A, MGP, SRM, ALG5, YAF2, PPIC, RAB5IF, ADAM15, B3GNT2, FOSL2, APOB,
SNX33, DDX39B, ADIPOR1, SLC30A7, EPHA7, RBBP5, TPST1, PCCA, CAMKK2, NOL4, TRMT2B, SACK1B, PCDHGB2, HSD11B2, TIMM17B, SAP30, PRICKLE4, HBE1, FH, BAZ2A, YEATS4, HEXIM1, QSOX2, PLEKHO2, YBEY,
TCOF1, POLR2M, HBG1, TBC1D22B, SLC30A9, POT1, CENPP, LMBR1, DNAJC13
